Organism: Homo sapiens
Source: Enrichr library HuBMAP ASCTplusB augmented 2022
Set type: marker genes of a cell type
Resource: https://hubmapconsortium.github.io/ccf-asct-reporter/

Genes (105):
- CXCR5 (C-X-C motif chemokine receptor 5)
- MS4A1 (membrane spanning 4-domains A1)
- IKZF1 (IKAROS family zinc finger 1)
- CD5 (CD5 molecule)
- CD53 (CD53 molecule)
- PAX5 (paired box 5)
- FCRL1 (Fc receptor like 1)
- FCRL4 (Fc receptor like 4)
- MFNG (MFNG O-fucosylpeptide 3-beta-N-acetylglucosaminyltransferase)
- GRAP2 (GRB2 related adaptor protein 2)
- LTB (lymphotoxin beta)
- CARD11 (caspase recruitment domain family member 11)
- STX11 (syntaxin 11)
- TLR1 (toll like receptor 1)
- TLR10 (toll like receptor 10)
- NCF1B (neutrophil cytosolic factor 1B (pseudogene))
- ZNF831 (zinc finger protein 831)
- SAMSN1 (SAM domain, SH3 domain and nuclear localization signals 1)
- PIK3CG (phosphatidylinositol-4,5-bisphosphate 3-kinase catalytic subunit gamma)
- BIRC3 (baculoviral IAP repeat containing 3)
- CYTIP (cytohesin 1 interacting protein)
- SASH3 (SAM and SH3 domain containing 3)
- PRDM1 (PR/SET domain 1)
- TLR6 (toll like receptor 6)
- CCND2 (cyclin D2)
- RASGRP2 (RAS guanyl releasing protein 2)
- CD22 (CD22 molecule)
- ETS1 (ETS proto-oncogene 1, transcription factor)
- CD38 (CD38 molecule)
- TLR7 (toll like receptor 7)
- IL2RA (interleukin 2 receptor subunit alpha)
- CCR4 (C-C motif chemokine receptor 4)
- TNFRSF17 (TNF receptor superfamily member 17)
- TRBC1 (T cell receptor beta constant 1)
- GPR174 (G protein-coupled receptor 174)
- SKAP1 (src kinase associated phosphoprotein 1)
- CCR6 (C-C motif chemokine receptor 6)
- SLA (Src like adaptor)
- ZEB1 (zinc finger E-box binding homeobox 1)
- TNFRSF9 (TNF receptor superfamily member 9)
- TCL1A (TCL1 family AKT coactivator A)
- CD48 (CD48 molecule)
- STAP1 (signal transducing adaptor family member 1)
- EVI2A (ecotropic viral integration site 2A)
- FYN (FYN proto-oncogene, Src family tyrosine kinase)
- CD79B (CD79b molecule)
- FCER2 (Fc epsilon receptor II)
- CLECL1 (C-type lectin like 1)
- GPR183 (G protein-coupled receptor 183)
- RUNX3 (RUNX family transcription factor 3)
- P2RY10 (P2Y receptor family member 10)
- CLEC17A (C-type lectin domain containing 17A)
- SIT1 (signaling threshold regulating transmembrane adaptor 1)
- SDC1 (syndecan 1)
- BCL2A1 (BCL2 related protein A1)
- CD69 (CD69 molecule)
- CD27 (CD27 molecule)
- HLA-E (major histocompatibility complex, class I, E)
- DNAJC5B (DnaJ heat shock protein family (Hsp40) member C5 beta)
- IGHV5-78 (immunoglobulin heavy variable 5-78 (pseudogene))
- SLAMF1 (signaling lymphocytic activation molecule family member 1)
- RAC2 (Rac family small GTPase 2)
- AICDA (activation induced cytidine deaminase)
- CEACAM21 (CEA cell adhesion molecule 21)
- CD74 (CD74 molecule)
- TAGAP (T cell activation RhoGTPase activating protein)
- TIGIT (T cell immunoreceptor with Ig and ITIM domains)
- IRF4 (interferon regulatory factor 4)
- CYBB (cytochrome b-245 beta chain)
- CTSS (cathepsin S)
- TRAC (T cell receptor alpha constant)
- SERPINA9 (serpin family A member 9)
- CD40 (CD40 molecule)
- FCRL2 (Fc receptor like 2)
- GAPT (GRB2 binding adaptor protein, transmembrane)
- IRAG2 (inositol 1,4,5-triphosphate receptor associated 2)
- ZEB2 (zinc finger E-box binding homeobox 2)
- CXCR4 (C-X-C motif chemokine receptor 4)
- MAP4K1 (mitogen-activated protein kinase kinase kinase kinase 1)
- IRF8 (interferon regulatory factor 8)
- PNOC (prepronociceptin)
- CD28 (CD28 molecule)
- IL2RG (interleukin 2 receptor subunit gamma)
- FGL2 (fibrinogen like 2)
- ITGA4 (integrin subunit alpha 4)
- PRKCB (protein kinase C beta)
- ELMO1 (engulfment and cell motility 1)
- CD180 (CD180 molecule)
- CD80 (CD80 molecule)
- CCR7 (C-C motif chemokine receptor 7)
- ITGB2 (integrin subunit beta 2)
- CD3E (CD3 epsilon subunit of T-cell receptor complex)
- S1PR4 (sphingosine-1-phosphate receptor 4)
- STAT4 (signal transducer and activator of transcription 4)
- CD19 (CD19 molecule)
- JAK3 (Janus kinase 3)
- TNFSF8 (TNF superfamily member 8)
- IL10RA (interleukin 10 receptor subunit alpha)
- THEMIS (thymocyte selection associated)
- SNX20 (sorting nexin 20)
- FCRLA (Fc receptor like A)
- APBB1IP (amyloid beta precursor protein binding family B member 1 interacting protein)
- BTK (Bruton tyrosine kinase)
- PTPRC (protein tyrosine phosphatase receptor type C)
- CD79A (CD79a molecule)

Gene set: plasmablast - Lymph Node
